# intrinsic component of organelle membrane

Organism: Mus musculus
Source: miEAA, miRPathDB GO Cellular component mature

microRNAs (14):
- mmu-miR-328-3p
- mmu-miR-3058-5p
- mmu-miR-3964
- mmu-miR-673-3p
- mmu-miR-486a-5p
- mmu-miR-409-3p
- mmu-miR-335-5p
- mmu-miR-486b-5p
- mmu-miR-331-3p
- mmu-miR-33-5p
- mmu-miR-291a-5p
- mmu-miR-291b-5p
- mmu-miR-1968-5p
- mmu-miR-3074-1-3p
